Organism: Homo sapiens
Source: ChEA3 tissue library, prostate
Content: genes co-expressed with the factor in samples of this tissue

Co-expressed genes (300):
ZNF875, ZNF587B, NPIPB4, POLR2J3, ARID1B, ENOSF1, CFLAR, RP11-124L9.2, GTF2IRD2, ATXN3, CCDC125, LRCH3, SHPRH, NKTR, ZNF587, ZNF562, SMAD2, GK5, ZNF333, CATSPER2, RP11-188C12.2, ZNF445, WTIP, AP000347.2, TVP23C,
ZNF506, FARP1, ACOT11, ZNF841, BAZ2B, ANKRD36, ZNF493, ERVW-1, ARL17B, N4BP2L2, HOOK3, MBD5, HLA-DQA1, SMG1P7, MDM4, C2CD3, MPV17L, FAM241A, WDR27, PLEKHA5, FGF13, CSPG4P12, CARINH, TSHZ2, ZFP14,
MLYCD, ECHDC2, REV3L, OGG1, NPIPB5, NOPCHAP1, ZNF552, RP11-10O17.1, PAPPA, AC073333.1, TNRC6B, ZNF26, AL136097.1, CNKSR3, PSMG4, AKR1B15, KLRD1, APOL4, MTRFR, LRRC37A3, UNC80, UBAP1L, POU5F2, FAM221A, AGO3,
AHI1, CHST12, SPDYE16, SLC27A5, AC009060.1, ZBTB20, AL023806.1, L3MBTL1, HELB, UTRN, TRIM56, ZNF793, B4GALNT2, ZNF417, SLC25A27, ZNF891, ZNF224, PCSK7, SORBS2, PHYKPL, LPP, RBM47, GOLGA2P5, STAG3, FBXL20,
ZNF667, SECISBP2, HERC2P9, CC2D2A, NOTCH2NLA, SMG1, PARD3B, EFHC1, CRYBB2P1, AC074141.3, GSDMB, ALG11, KYNU, C12orf76, DPY19L2P2, SLC35E3, PLA2R1, SLC22A5, TCAF2, SMG1P1, ZNF586, ACSF3, ZNF577, DIP2C-AS1, PIGL,
MPDZ, ABI2, SPATA31G1, RGPD5, RP11-437B10.1, ICA1L, CFAP44, CEP43, CYB5R4, NPHP3, TTC7B, ZMAT1, REL, ZNF483, ATXN1, ALPK1, FRMD4A, OLA1P3, RPL32P3, RPAP2, ZNF431, CLN5, OPHN1, CDKL5, AAK1,
CA5B, ZNF233, RP11-274B21.1, TEX9, ANKLE1, TTLL3, ZNF37BP, BCAS3, NIBAN3, TIGD1, MAGI2, RP11-1023L17.1, ATXN2, FAM227A, ZNF439, NEDD4, CCDC122, PHC3, ZNF83, GCC2, VPS53, ATP9B, NBPF9, C4BPB, MED28,
RP11-347C12.1, RP11-9J18.1, DDX17, LRRTM2, ZNF519, ZNF470, MYORG, KIR3DX1, ZSCAN30, INTS6, GTF2IRD2B, PBX1, RORA, FSIP2, FAM47E, ABCA9, ABCA6, SLFN12L, AC092881.1, LTO1, AMN1, CARD8, THADA, LRP2BP, ARHGEF38,
AOPEP, STK33, SLC27A1, ZNF280D, MYO9A, ABCA5, EXOSC6, PEX26, PDE6A, FRK, CPLANE1, SMG1P3, MAPK10, RILPL2, MYO1F, HINFP, TSSC2, ZKSCAN1, INO80D, UBN2, PNISR, WDPCP, ZNF440, KLHL6, PRR34,
NAIP, ZNF277, SPDYE10, POLR2J2, TET2, TRIM38, CHD2, SYTL4, KANSL1, INTU, ZNF621, GABPB2, CECR7, NHSL2, RREB1, CFAP70, TCF4, ZNF549, RP11-308D16.2, DPY19L3, ACSM2A, STARD9, CYB5R5, RP11-455G16.1, GADL1,
PHF21B, UNC5C, DMD, KLF8, INO80C, TTC3, KALRN, SLC14A2, LRRN3, TMEM212, RUFY3, METTL21A, SPATA6L, TAB3, CDRT4, PFN1P2, ADCY2, DMAC2L, TCF7, MIPOL1, TCTN1, TPH2, ACAP1, CCDC30, GOLGA8N,
ITK, PCDHGA6, RGPD6, LONRF2, CATSPERG, LINC02898, PBOV1, TMEM45A, NRDE2, SLC60A2, RP11-226E21.4, GSG1, PPP1R12B, TBCK, PCDHA4, ZC3H11D, MACROD2, SBF2, ZNF532, C15orf40, ASPA, XAF1, MACF1, ARHGAP8, ODF2L

Transcription factor: ZNF814 (zinc finger protein 814)
